Organism: Drosophila melanogaster
Source: TransmiR v3, ChIP-seq

Level 1: binding at a predicted promoter (156):
dme-mir-2a-2, dme-mir-3641, dme-mir-4968, dme-mir-991, dme-mir-10404, dme-mir-1004, dme-mir-4961, dme-mir-275, dme-mir-1000, dme-mir-277, dme-mir-1009, dme-mir-12, dme-mir-4911, dme-mir-4910, dme-mir-4948, dme-mir-3644, dme-mir-2489, dme-mir-4914, dme-mir-4984, dme-mir-34, dme-mir-3645, dme-mir-1007, dme-mir-4965, dme-mir-2493, dme-mir-4957,
dme-mir-13b-1, dme-mir-4985, dme-mir-311, dme-mir-9384, dme-let-7, dme-mir-2c, dme-mir-995, dme-mir-965, dme-mir-9380, dme-mir-79, dme-mir-281-1, dme-mir-980, dme-mir-994, dme-mir-303, dme-mir-9371, dme-mir-4953, dme-mir-9b, dme-mir-10, dme-mir-100, dme-mir-125, dme-mir-4972, dme-mir-4951, dme-mir-317, dme-mir-999, dme-mir-4956,
dme-mir-970, dme-mir-982, dme-mir-4969, dme-mir-956, dme-mir-193, dme-mir-9370, dme-mir-967, dme-mir-184, dme-mir-4945, dme-mir-2492, dme-mir-308, dme-mir-1012, dme-mir-2501, dme-mir-263a, dme-mir-92b, dme-mir-4942, dme-mir-2b-1, dme-mir-305, dme-mir-279, dme-mir-4949, dme-mir-33, dme-mir-4943, dme-mir-996, dme-mir-282, dme-mir-2535b,
dme-mir-9383, dme-mir-4983, dme-mir-3642, dme-mir-14, dme-mir-276a, dme-mir-375, dme-mir-2500, dme-mir-4971, dme-mir-988, dme-mir-1008, dme-mir-9c, dme-mir-4967, dme-mir-190, dme-mir-966, dme-mir-13b-2, dme-mir-4964, dme-mir-2a-1, dme-mir-iab-4, dme-mir-278, dme-mir-306, dme-mir-8, dme-mir-9388, dme-mir-2498, dme-mir-2283, dme-mir-4954,
dme-mir-992, dme-mir-4918, dme-mir-4944, dme-mir-312, dme-mir-2496, dme-mir-4915, dme-mir-iab-8, dme-mir-3643, dme-mir-1001, dme-mir-2282, dme-mir-4958, dme-mir-9373, dme-mir-4962, dme-mir-92a, dme-mir-31a, dme-mir-4981, dme-mir-283, dme-mir-11182, dme-mir-4975, dme-mir-304, dme-mir-1013, dme-mir-318, dme-mir-9377, dme-mir-4963, dme-mir-2497,
dme-mir-9375, dme-mir-1006, dme-mir-2b-2, dme-mir-1005, dme-mir-4974, dme-mir-11, dme-mir-986, dme-mir-4977, dme-mir-9374, dme-mir-929, dme-mir-9379, dme-mir-4978, dme-mir-310, dme-mir-2495, dme-mir-2494, dme-mir-7, dme-mir-998, dme-mir-4912, dme-mir-4940, dme-bantam, dme-mir-1015, dme-mir-4955, dme-mir-313, dme-mir-1003, dme-mir-281-2,
dme-mir-4987, dme-mir-315, dme-mir-9372, dme-mir-4960, dme-mir-13a, dme-mir-252

Transcription factor: msl-1 (male-specific lethal 1)
